ethanol biosynthetic process
Escherichia coli K-12, Gene Ontology annotations

The chemical reactions and pathways resulting in the formation of ethanol, CH3-CH2-OH, a colorless, water-miscible, flammable liquid produced by alcoholic fermentation.

Identifier: GO:0006115
Synonyms: ethanol anabolism; ethanol biosynthesis; ethanol formation; ethanol synthesis
Parent terms: is a ethanol metabolic process; is a primary alcohol biosynthetic process
Aspect: biological process
Evidence codes: IDA direct assay

Genes annotated directly (1):
- adhE (fused acetaldehyde-CoA dehydrogenase and Fe-dependent alcohol dehydrogenasealdehyde/alcohol dehydrogenase AdhE): acts upstream of or within, IDA PMID:2015910
